# sumo-dependent protein binding (GO:0140037)

Organism: Mus musculus
Source: miEAA, GO Annotations indirect mature

microRNAs (4):
- mmu-miR-24-3p
- mmu-miR-124-3p
- mmu-miR-136-5p
- mmu-miR-129-5p
